Organism: Homo sapiens
Source: DGIdb

Targets (6):
- HTR1A (5-hydroxytryptamine receptor 1A): TEND
- DRD5 (dopamine receptor D5): agonist; GuideToPharmacology
- DRD4 (dopamine receptor D4): agonist; ChEMBL, GuideToPharmacology, TdgClinicalTrial
- DRD3 (dopamine receptor D3): agonist; ChEMBL, GuideToPharmacology, TdgClinicalTrial
- DRD2 (dopamine receptor D2): agonist; ChEMBL, GuideToPharmacology, TEND, TdgClinicalTrial
- DRD1 (dopamine receptor D1): agonist; GuideToPharmacology, TEND

Compound: ROTIGOTINE
